# Female external genitalia in individual with 46,XY karyotype

Organism: Homo sapiens
Source: Human Phenotype Ontology gene annotations

The presence of female external genitalia in a person with a male karyotype.

Genes with this phenotype in their diseases (17):
- SOX9 (SRY-box transcription factor 9): 46,XY partial gonadal dysgenesis (ORPHA:251510, very frequent)
- ZFPM2 (zinc finger protein, FOG family member 2): 46,XY partial gonadal dysgenesis (ORPHA:251510, very frequent)
- WT1 (WT1 transcription factor): 46,XY partial gonadal dysgenesis (ORPHA:251510, very frequent)
- VAMP7 (vesicle associated membrane protein 7): 46,XY partial gonadal dysgenesis (ORPHA:251510, very frequent)
- NR5A1 (nuclear receptor subfamily 5 group A member 1): 46,XY partial gonadal dysgenesis (ORPHA:251510, very frequent)
- WWOX (WW domain containing oxidoreductase): 46,XY partial gonadal dysgenesis (ORPHA:251510, very frequent)
- CYB5A (cytochrome b5 type A): 46,XY difference of sex development due to isolated 17,20-lyase deficiency (ORPHA:90796, occasional)
- SRY (sex determining region Y): 46,XY partial gonadal dysgenesis (ORPHA:251510, very frequent)
- CYP17A1 (cytochrome P450 family 17 subfamily A member 1): 46,XY difference of sex development due to isolated 17,20-lyase deficiency (ORPHA:90796, occasional); Congenital adrenal hyperplasia due to 17-alpha-hydroxylase deficiency (ORPHA:90793, occasional)
- CYP11A1 (cytochrome P450 family 11 subfamily A member 1): Inherited isolated adrenal insufficiency due to partial CYP11A1 deficiency (ORPHA:289548, very frequent); 46,XY difference of sex development-adrenal insufficiency due to CYP11A1 deficiency (ORPHA:168558, very frequent)
- MAP3K1 (mitogen-activated protein kinase kinase kinase 1): 46,XY partial gonadal dysgenesis (ORPHA:251510, very frequent)
- HSD17B3 (hydroxysteroid 17-beta dehydrogenase 3): 46,XY disorder of sex development due to 17-beta-hydroxysteroid dehydrogenase 3 deficiency (OMIM:264300, 15/18)
- GATA4 (GATA binding protein 4): 46,XY partial gonadal dysgenesis (ORPHA:251510, very frequent)
- NR0B1 (nuclear receptor subfamily 0 group B member 1): 46,XY partial gonadal dysgenesis (ORPHA:251510, very frequent)
- HSD3B2 (hydroxy-delta-5-steroid dehydrogenase, 3 beta- and steroid delta-isomerase 2): Congenital adrenal hyperplasia due to 3-beta-hydroxysteroid dehydrogenase deficiency (ORPHA:90791, occasional)
- AR (androgen receptor): androgen insensitivity syndrome (OMIM:300068); Complete androgen insensitivity syndrome (ORPHA:99429, very frequent)
- DHX37 (DEAH-box helicase 37): 46,XY partial gonadal dysgenesis (ORPHA:251510, very frequent)

Identifier: HP:0008730
Synonyms: Males with female external genitalia
Parent terms: is a Abnormal male external genitalia morphology
